MP_ABNORMAL_MITOCHONDRIAL_CHROMOSOME_MORPHOLOGY
Mus musculus, MSigDB 2026.2.Mm, Mammalian Phenotype Ontology

any structrual anomaly of the chromosome found in the mitochondrion of a eukaryotic cell

Exact source: MP:0011638

Members (42):
- Ppargc1a (peroxisome proliferative activated receptor, gamma, coactivator 1 alpha)
- Fxn (frataxin)
- Polg (polymerase (DNA directed), gamma)
- Serac1 (serine active site containing 1)
- Cmpk2 (cytidine/uridine monophosphate kinase 2)
- Polg2 (polymerase (DNA directed), gamma 2, accessory subunit)
- Twnk (twinkle mtDNA helicase)
- Ctf1 (cardiotrophin 1)
- Mettl3 (methyltransferase 3, N6-adenosine-methyltransferase complex catalytic subunit)
- Tk2 (thymidine kinase 2, mitochondrial)
- Gdap1 (ganglioside-induced differentiation-associated-protein 1)
- Chchd10 (coiled-coil-helix-coiled-coil-helix domain containing 10)
- Esrra (estrogen related receptor, alpha)
- Mfn2 (mitofusin 2)
- Ubiad1 (UbiA prenyltransferase domain containing 1)
- Mpv17 (MpV17 mitochondrial inner membrane protein)
- Mettl15 (methyltransferase like 15)
- Clpp (caseinolytic mitochondrial matrix peptidase proteolytic subunit)
- Cdk5rap1 (CDK5 regulatory subunit associated protein 1)
- Orai1 (ORAI calcium release-activated calcium modulator 1)
- Pdss2 (prenyl (solanesyl) diphosphate synthase, subunit 2)
- Tfam (transcription factor A, mitochondrial)
- Sucla2 (succinate-Coenzyme A ligase, ADP-forming, beta subunit)
- Prkg1 (protein kinase, cGMP-dependent, type I)
- Ecsit (ECSIT signalling integrator)
- Fbxl4 (F-box and leucine-rich repeat protein 4)
- Mterf2 (mitochondrial transcription termination factor 2)
- Gfer (growth factor, augmenter of liver regeneration)
- Ppa1 (pyrophosphatase (inorganic) 1)
- Mto1 (mitochondrial tRNA translation optimization 1)
- Mrps12 (mitochondrial ribosomal protein S12)
- Opa1 (OPA1, mitochondrial dynamin like GTPase)
- Pten (phosphatase and tensin homolog)
- Bdkrb2 (bradykinin receptor, beta 2)
- Hoxa11os (homeobox A11, opposite strand)
- Sesn2 (sestrin 2)
- Rnaseh1 (ribonuclease H1)
- Dguok (deoxyguanosine kinase)
- Mss51 (MSS51 mitochondrial translational activator)
- Mgme1 (mitochondrial genome maintenance exonuclease 1)
- Lonp1 (lon peptidase 1, mitochondrial)
- Oma1 (OMA1 zinc metallopeptidase)
